Curated Gene Ontology annotations of one organism
Evidence codes: EXP inferred from experiment

L-lactate oxidase activity (molecular function, GO:0120572)
- HMPREF0539_2985 (L-lactate oxidase): enables, EXP PMID:34555022

Organism: Lacticaseibacillus rhamnosus LMS2-1
